# vacuolar protein processing

Organism: Bos taurus
Source: Gene Ontology annotations
Aspect: biological process
Evidence codes: IBA biological aspect of ancestor

Protein processing that takes place in the vacuole. Most protein processing in the vacuole represents proteolytic cleavage of precursors to form active enzymes.

Genes annotated directly (1):
- LGMN (legumain): involved in, IBA

Identifier: GO:0006624
Parent terms: is a protein processing
